GO term: snRNA pseudouridine synthesis
Species: Drosophila melanogaster
Database: Gene Ontology annotations
Description: The intramolecular conversion of uridine to pseudouridine in an snRNA molecule.
Identifier: GO:0031120
Parent terms: is a pseudouridine synthesis; is a snRNA modification
Aspect: biological process
Evidence codes: IBA biological aspect of ancestor

Genes annotated directly (3):
- NHP2 (NHP2): involved in, IBA
- Nop10 (Nop10 ribonucleoprotein): involved in, IBA
- Nop60B (Nucleolar protein at 60B): involved in, IBA
